Organism: Homo sapiens
Source: GenCC gene-disease validity submissions

Genes (1):
- TMEM70 (transmembrane protein 70): strong (autosomal recessive, Labcorp Genetics (formerly Invitae)) PMID:18953340 PMID:20335238; supportive (autosomal recessive, Orphanet) PMID:21147908; strong (autosomal recessive, PanelApp Australia) PMID:18953340 PMID:21147908; definitive (autosomal recessive, G2P) PMID:18953340 PMID:21147908

Disease: mitochondrial complex V (ATP synthase) deficiency, nuclear type 2
Identifier: MONDO:0013546
